# ARHGAP29

Organism: Homo sapiens
Source: miEAA, miRTarBase mature

microRNAs (36):
- hsa-miR-4786-3p
- hsa-miR-4638-5p
- hsa-miR-4772-3p
- hsa-miR-6778-3p
- hsa-miR-124-3p
- hsa-miR-6890-3p
- hsa-miR-6083
- hsa-miR-3190-5p
- hsa-miR-6741-3p
- hsa-miR-548c-3p
- hsa-miR-6829-3p
- hsa-miR-548s
- hsa-miR-5692a
- hsa-miR-1-3p
- hsa-miR-6895-3p
- hsa-miR-4681
- hsa-miR-6791-3p
- hsa-miR-3926
- hsa-miR-192-5p
- hsa-miR-5001-3p
- hsa-miR-4284
- hsa-miR-6836-3p
- hsa-miR-6782-5p
- hsa-miR-215-5p
- hsa-miR-4684-5p
- hsa-miR-3163
- hsa-miR-190a-3p
- hsa-miR-204-5p
- hsa-miR-6818-3p
- hsa-miR-3936
- hsa-miR-490-3p
- hsa-miR-1304-3p
- hsa-miR-410-3p
- hsa-miR-593-3p
- hsa-miR-150-5p
- hsa-miR-6814-5p
